Relations of Homo sapiens CXCL1 in MSigDB transcription factor motif sets, through Pathway Commons

CXCL1 has its expression controlled by MEF2A.